(R)-2-hydroxyglutarate dehydrogenase activity
Drosophila melanogaster, Gene Ontology annotations

Catalysis of the reaction: (R)-2-hydroxyglutarate + acceptor = 2-oxoglutarate + reduced acceptor.

Identifier: GO:0051990
Synonyms: D-2-hydroxyglutarate dehydrogenase activity
Parent terms: is a oxidoreductase activity, acting on CH-OH group of donors
Aspect: molecular function
Evidence codes: IEA electronic annotation; IMP mutant phenotype

Genes annotated directly (1):
- D2hgdh (D-2-hydroxyglutaric acid dehydrogenase): enables, IMP PMID:25398939; IMP PMID:40489577; IEA
